# viral hepatitis

Organism: Homo sapiens
Source: Harmonizome dataset HPO Gene-Disease Associations
Set type: phenotype
Association: gene-phenotype associations by mapping disease genes to disease phenotypes
Measurement: association by data aggregation

A hepatitis that involves viral infection causing inflammation of the liver. (Human Disease Ontology, DOID_1884)

Genes (14):
TP53 MET PDGFRL RFXAP IGF2R BTK APC AXIN1 CIITA CASP8 RFXANK CTNNB1 PIK3CA RFX5

Link: http://compbio.charite.de/hpoweb/showterm?id=HP:0006562
